gland cell physiology variant
Caenorhabditis elegans, WormBase phenotype annotations

Animals exhibit variations in any physical or chemical process required for the gland cell to carry out its normal functions or activities or be able to perceive and respond to signals, compared to control animals.

Identifier: WBPhenotype:0000988
Parent terms: is a cell physiology phenotype

Genes whose perturbation gives this phenotype (1):
- hlh-6 (Helix-loop-helix protein 6): (allele) WBPaper00032277
